Gene list: nci-h716 cell
Species: Homo sapiens
Database: Harmonizome dataset TISSUES Text-mining Tissue Protein Expression Evidence Scores
Description: A cell line derived from a poorly differentiated adenocarcinoma of the caecum. (BRENDA Tissue and Enzyme Source Ontology, BTO_0004747)
Set type: tissue
Association: protein-tissue associations from automated text-mining of biomedical literature
Measurement: association by text-mining

Genes (44):
- GCG (glucagon)
- GNAT3 (G protein subunit alpha transducin 3)
- PCSK1 (proprotein convertase subtilisin/kexin type 1)
- LRATD2 (LRAT domain containing 2)
- GPBAR1 (G protein-coupled bile acid receptor 1)
- NSMCE2 (NSE2 SUMO ligase component of SMC5/6 complex)
- EDA2R (ectodysplasin A2 receptor)
- EDAR (ectodysplasin A receptor)
- TAS2R38 (taste 2 receptor member 38)
- TRIB1 (tribbles pseudokinase 1)
- NR1H4 (nuclear receptor subfamily 1 group H member 4)
- IRS2 (insulin receptor substrate 2)
- GLP2R (glucagon like peptide 2 receptor)
- STC1 (stanniocalcin 1)
- ITPR2 (inositol 1,4,5-trisphosphate receptor type 2)
- SLC27A4 (solute carrier family 27 member 4)
- GPR119 (G protein-coupled receptor 119)
- XCR1 (X-C motif chemokine receptor 1)
- NDUFB9 (NADH:ubiquinone oxidoreductase subunit B9)
- MTSS1 (MTSS I-BAR domain containing 1)
- INS (insulin)
- DPP4 (dipeptidyl peptidase 4)
- TAS1R3 (taste 1 receptor member 3)
- UCP2 (uncoupling protein 2)
- PDX1 (pancreatic and duodenal homeobox 1)
- PAX4 (paired box 4)
- NPC1L1 (NPC1 like intracellular cholesterol transporter 1)
- NKX2-2 (NK2 homeobox 2)
- TCF7L2 (transcription factor 7 like 2)
- PYY (peptide YY)
- FGFR2 (fibroblast growth factor receptor 2)
- CHRM3 (cholinergic receptor muscarinic 3)
- SREBF2 (sterol regulatory element binding transcription factor 2)
- CHGA (chromogranin A)
- FAAH (fatty acid amide hydrolase)
- GRP (gastrin releasing peptide)
- ISL1 (ISL LIM homeobox 1)
- FOXM1 (forkhead box M1)
- CCR1 (C-C motif chemokine receptor 1)
- PAX6 (paired box 6)
- CDX2 (caudal type homeobox 2)
- GAST (gastrin)
- PAX2 (paired box 2)
- PPARG (peroxisome proliferator activated receptor gamma)
